Gene list: Achromatopsia
Species: Homo sapiens
Database: Harmonizome dataset DISEASES Text-mining Gene-Disease Association Evidence Scores 2025
Description: A color blindness that is characterized by a congenital color vision disorder, the inability to perceive color and to achieve satisfactory visual acuity at high light levels has_material_basis_in autosomal recessive inheritance. (Human Disease Ontology, DOID_13911)
Set type: disease
Association: gene-disease associations from automated text-mining of biomedical literature
Measurement: association by text-mining

Genes (256):
CNGB3, CNGA3, GNAT2, PDE6C, PDE6H, RPE65, OPN1LW, OPN1MW, ABCA4, RPGR, ATF6, CNGB1, GUCY2D, AIPL1, PDE6A, CNGA1, PRPH2, RPGRIP1, PDE6B, RHO, CEP290, FRMD7, CACNA1F, BEST1, ARR3,
SLC38A8, EYS, KCNV2, CRX, NR2E3, GRK1, USH2A, GPR143, TULP1, IQCB1, NYX, RDH12, CNGA4, RGS9BP, RS1, OPN1SW, RP1L1, MERTK, PAX6, CNTF, MYO7A, CHM, CDS1, PCARE, FAM161A,
CDHR1, OPN4, RD3, STT3A, PRPF31, CNNM4, SPATA7, NXNL1, LCA5, GUCA1A, PRCD, GRK7, CERKL, LRAT, RLBP1, NMNAT1, CABP4, ROM1, RAB28, NRL, POC1B, RDH5, RBP3, TTLL5, BBS1,
CNGA2, CACNA2D4, RAX2, ATF6B, TTLL10, ALMS1, GRM6, IMPG2, SLC24A1, TRPM1, NPHP4, VSX2, GUCA1B, PDE6G, CLN3, OTX2, SAG, ELOVL4, IMPDH1, CLRN1, MBTPS1, CYP4V2, OCA2, PRPF8, CNBD1,
BBS2, PITPNM3, CXADR, IMPG1, BBS7, REEP6, KCNJ13, ZNF449, ALDH7A1, SLC45A2, UNC119, MFRP, USH1G, DRAM2, RCVRN, FARP2, PRPF6, GNGT2, GNAT1, WHRN, RIMS1, USH1C, PROM1, RP9, BBS12,
ERN1, GJD2, SLC24A2, DNAJC3, SEMA4A, SLC24A5, BBS5, GNGT1, CFAP410, GUCY2F, BBS10, LYG2, XBP1, PRPF4, CCDC136, BBS4, ADGRV1, CC2D2A, LRIT3, MBTPS2, LYG1, HERPUD1, SNRNP200, PRPF3, STK38L,
CDH23, ACBD5, GPR179, PPP1R42, FSCN2, LRMDA, DTHD1, AHI1, EFEMP1, MMGT1, EFHD1, DDIT3, GNB3, IFT38, ARL3, CCDC13, TYR, IFT140, HSPA5, CALM3, ADAM9, TTC8, GJA9, GDF6, PRDM13,
FARP1, ACTB, DHX38, OR6C3, NUDT14, PRKG2, GUCA2A, CWC27, F9, HPS6, VSX1, SEL1L, MKS1, PCDH15, RGR, SYVN1, MYOC, GDPD4, MAB21L2, CREB3L3, RTCB, NPHP1, GJB2, COL18A1, CRB1,
GNB5, VAX2, CALML4, CALML6, STUM, CALML3, CALML5, THRB, GDNF, PDE5A, TMEM150C, DIO2, PDZD7, EDEM1, ITPR1, BBS9, IFT172, GJA10, ZNF513, TYRP1, TMEM98, DERL1, FAM237B, OXCT1, OFD1,
GUF1, BDNF, CDH15, RP1, RORB, TEX28, NBAS, ZPR1, PRKG1, PDIA5, TFPT, SIX6, DDC, RABAC1, PDCL3, SMAD9, CAPN5, CAPN15, SRD5A3, ZNF408, COL4A5, ARMS2, PPT1, DERL3, ATOH7,
COL9A3, GET1, OR10A2, SEL1L3, RPGRIP1L, PRSS56
